pontocerebellar hypoplasia type 4
Drosophila melanogaster, Alliance of Genome Resources disease annotations

A pontocerebellar hypoplasia that is characterized by progressive microcephaly, hypertonia, myoclonus, seizure and early lethality, has material basis in autosomal recessive inheritance of mutation in the TSEN54 gene.

Identifier: DOID:0060273
Synonyms: fatal infantile encephalopathy with olivopontocerebellar hypoplasia; olivopontocerebellar hypoplasia lethal type; PCH4; Young McKeever Squier syndrome
Parent terms: is a pontocerebellar hypoplasia
Evidence codes: IEA electronic annotation

Associated genes (1):
- Tsen54 (tRNA splicing endonuclease subunit 54): implicated, CEA (PBac{RB}Tsen54<e02731>) PMID:35132432; CEA (Mi{MIC}Tsen54<MI03405>) PMID:35132432 | implicated via orthology, IEA based on TSEN54 (Hsa)
